Organism: Gallus gallus
Source: miEAA, miRBase Seed family mature

microRNAs (1):
gga-miR-1688

microRNA set: GAGCAUG
